Organism: Homo sapiens
Source: ChEA3 tissue library, brain
Content: genes co-expressed with the factor in samples of this tissue

Co-expressed genes (300):
SRSF3, MMS22L, ANKRD10, TECRL, TLK1, ZNF286A, FANCD2, OCLN, IGDCC4, CSNK1A1, RO60, TMEM33, WTAP, H2AZ1, AASS, PTBP2, NHSL1, C18orf54, SAR1A, HELLS, TOR1AIP2, BARD1, THOC2, TRA2A, SLX4IP,
NUSAP1, NUP107, CHD1, SET, CNOT9, CENPK, NXNL2, THRAP3, THUMPD1, SRSF6, LDHAL6CP, ANP32E, PRPF40A, MTF2, SRP9, PDE6A, MTPAP, RBMX, TCF23, ARID2, CDK1, RANBP17, LBR, DCLRE1C, SRSF10,
PPP6R3, RRM1, KIF20B, MAPK1IP1L, LSM12, C1orf56, REST, CBR4, TMSB15A, DCUN1D4, SKIDA1, RDH16, RP11-307A17.2, C3orf70, WEE1, CBX5, ZNF284, EXOSC8, CENPE, CKS2, FAM76A, HMGN2, PAN3, SOX4, TSPAN6,
SMC3, CASP2, SLC30A7, TGFBR1, ZNF93, KIF14, KLHL28, AL365202.1, VNN3P, TCF12, SNRPGP10, TMEM236, ARF6, INTS6, RP4-635E18.9, KIF23, PPP1CB, BRIP1, PPIP5K2, CHD7, SNRPE, TIA1, TOB1, C6orf62, ZNF738,
AKAP13, PAFAH1B2, ING3, CCDC14, IAH1, EIF4E, TRAPPC2, ACSM2A, TRIM59, ALG10B, HMGB2, RAD52, ZGRF1, OLA1P3, TMEM170A, HAT1, MAD2L1, DCP2, RP11-153M7.3, ZNF714, EYA3, GEN1, TTK, HMGB1, ETNK1,
MRPL39, G2E3, MDM4, DELEC1, ASPM, N4BP2, BRCA2, HCAR1, GALR1, MIR1915HG, TMEM41B, NANOG, SYT14, PRIM1, STRN3, RP11-646I6.3, EFCAB3, TMEM209, CTCFL, EIF2S3, AP002962.1, LCLAT1, NIBAN3, FANCB, F2RL3,
WNK3, TIGD1, MRPL42, SINHCAF, DAAM1, NUP43, PAICS, SMC2, ENAH, BIRC5, LSM5, CHP1, ZNF814, NUDT19, PCLAF, CTC-359D24.3, SLFN12L, NCAPG, TNFRSF9, SACK1F, XRRA1, NDC80, ADH5, GGNBP1, MIER1,
RAD51AP1, FCAR, USP3, TMEM68, PRRG4, ECT2, HMMR, TMPRSS4, MPHOSPH9, CYSLTR2, RBM7, HDAC2, ZNF66, SHISAL2A, CAPZA1, SRGAP2C, CKAP2, SIGLEC10, CABP4, RP11-490K7.4, ORC6, OR7D2, LLPH, TBL1XR1, ACSM2B,
GTF2E1, HTN1, ORC4, LINS1, ZNF101, TTC39C, ZNF665, SUGT1, CRACR2A, AMD1P4, ZNF626, NAA15, TRIM73, PSMB5, ADH4, SLC30A2, HNRNPR, PSMC6, PAPOLA, ZC3H12D, IKZF3, SOX11, CASP14, NUP155, SLC5A1,
EYS, LCOR, CCNB2, TMEM154, ZNF660, PARP15, CDKAL1, PHIP, STMN1, PDS5B, AC022182.2, TRAPPC3L, RP11-453N18.1, GUSBP3, ZNF98, VRK1, BCL10, C6orf132, BLM, AC006042.8, REXO1L1P, HSD17B7, ZNF969P, BAZ2B, HNRNPH1,
CENPL, EIF3M, CSRP2, TMPO, SYNE2, RP11-386I23.1, ANAPC15, BAG4, ZFHX4, CLLU1, GNAI3, PSMB1, DERL2, ARHGAP15, IYD, ATAD2, SFXN2, AEBP2, ATAD5, FANCI, UBE2W, IL12RB1, PSMA3, SUMO1, SREK1,
DYNAP, RP11-460G11.2, PKD1L2, CCDC122, FBXO48, BRCA1, MCTP2, SBNO1, MCOLN3, SLC25A45, HAUS6, UGGT2, CDCA7, CTD-2311M21.2, ESCO2, PSMA4, HSPE1-MOB4, RIN2, SPATA6L, SALL3, SEC14L6, RP5-1000K24.2, MARCKS, C4orf36, ZNF518B

Transcription factor: ZNF43 (zinc finger protein 43)
